microRNA set: GO0045086 positive regulation of interleukin 2 biosynthetic process
Species: Homo sapiens
Database: miEAA, miRWalk GO mature

microRNAs (16):
- hsa-miR-151a-3p
- hsa-miR-98-5p
- hsa-miR-93-3p
- hsa-miR-124-3p
- hsa-miR-196a-5p
- hsa-miR-324-3p
- hsa-miR-204-5p
- hsa-miR-191-5p
- hsa-miR-222-3p
- hsa-miR-21-5p
- hsa-miR-23b-3p
- hsa-miR-26b-5p
- hsa-miR-335-5p
- hsa-let-7d-5p
- hsa-miR-1229-3p
- hsa-miR-125b-5p
